Organism: Homo sapiens
Source: Probes & Drugs

Targets (6):
- CCNE1 (cyclin E1): biochemical pActivity 4.3
- CDK4 (cyclin dependent kinase 4): biochemical pActivity 9.21
- CCND1 (cyclin D1): biochemical pActivity 9.21
- CCND3 (cyclin D3): biochemical pActivity 8.36
- CDK2 (cyclin dependent kinase 2): biochemical pActivity 7.24
- CDK6 (cyclin dependent kinase 6): biochemical pActivity 8.36

Compound: Palbociclib/ribociclib analog 1
